Organism: Homo sapiens
Source: Harmonizome dataset TISSUES Text-mining Tissue Protein Expression Evidence Scores
Set type: tissue
Association: protein-tissue associations from automated text-mining of biomedical literature
Measurement: association by text-mining

Genes (7):
CTSA KMT2A FGFR2 TTR B2M DNTT CDH1

Gene list: face
That part of the head, especially of man, in which the eyes, cheeks, nose, and mouth are situated. (BRENDA Tissue and Enzyme Source Ontology, BTO_0003369)
